GO term: galacturan 1,4-alpha-galacturonidase activity
Species: Aspergillus nidulans FGSC A4
Database: Gene Ontology annotations
Description: Catalysis of the reaction: [(1->4)-alpha-D-galacturonide](n) + H2O = [(1->4)-alpha-D-galacturonide](n-1) + D-galacturonate.
Identifier: GO:0047911
Synonyms: exo-D-galacturonase activity; exo-polygalacturonase activity; exopoly-D-galacturonase activity; galacturan alpha-1,4-galacturonidase activity
Parent terms: is a hydrolase activity, hydrolyzing O-glycosyl compounds
Aspect: molecular function
Evidence codes: IEA electronic annotation

Genes annotated directly: enables, IEA (4):
- ANIA_11626 (putative extracellular exo-polygalacturonase)
- pgaX-2
- pgaX-1
- pgxB (protein pgxB)
